GO term: dopamine binding
Species: Homo sapiens
Database: Gene Ontology annotations
Description: Binding to dopamine, a catecholamine neurotransmitter formed by aromatic-L-amino-acid decarboxylase from 3,4-dihydroxy-L-phenylalanine.
Identifier: GO:0035240
Parent terms: is a cation binding; is a catecholamine binding
Aspect: molecular function
Evidence codes: IBA biological aspect of ancestor; IDA direct assay; IEA electronic annotation; IMP mutant phenotype

Genes annotated directly (6):
- DRD2 (dopamine receptor D2): enables, IEA
- GPR143 (G protein-coupled receptor 143): enables, IDA PMID:18828673; IEA; IBA
- SLC6A3 (solute carrier family 6 member 3): enables, IEA
- DRD1 (dopamine receptor D1): enables, IMP PMID:1282671; IEA
- DRD5 (dopamine receptor D5): enables, IDA PMID:1826762; IEA
- DRD4 (dopamine receptor D4): enables, IDA PMID:1319557; IDA PMID:9003072
